rRNA 3'-end processing (GO:0031125)
Saccharomyces cerevisiae, YeastEnrichr library GO Biological Process 2018

Set type: genes annotated to a Gene Ontology biological process

Genes (23):
RRP4, MTR4, RRP42, MPP6, RRP43, RRP40, REX3, RRP6, RPS0A, MTR3, TSR1, GSP1, LRP1, RPS21A, RRP45, RPS0B, CSL4, RRP46, RNH70, DIS3, SKI6, REX2, RPS21B
